# respiratory growth: absent (acetate | glycerol)

Organism: Saccharomyces cerevisiae S288C
Source: Saccharomyces Genome Database phenotype annotations

Genes whose perturbation gives this phenotype (1):
- PLC1 (phosphatidylinositol phospholipase C): null, classical genetics, permissive temperature (23°C) PMID:8395015

Parent terms: is a respiratory growth: absent
